# ZNF512 (zinc finger protein 512)

Organism: Homo sapiens
Source: ChEA3 tissue library, skin
Content: genes co-expressed with the factor in samples of this tissue

Co-expressed genes (300):
CCNG1, RP11-119F7.3, CYFIP2, ADSL, SHD, CRYGD, SEPTIN3, IGF2BP1, KLHL23, BEX3, HAPLN4, SALL2, MEX3A, PATZ1, DZIP3, PARP1, MYH10, MDK, RPRM, CBX2, RPS3AP53, TUBB2B, COL2A1, ENHO, CRMP1,
PLCH1, PHF21B, RP1-161C16.1, BRSK2, SLAIN1, LSP1P3, HPCAL4, TIMCC, CENPV, MAGED4B, CKB, CPNE9, TET1, FXYD6, PDE9A, ENTREP2, MMD2, KIF5A, PPM1E, M1AP, AGBL5, NIPSNAP1, PCCB, MSI1, WSCD1,
NUDT10, PVALB, ZNF423, RP11-100G15.10, DUS4L, MSH6, KCNQ2, ZIC5, CRABP1, RP3-343K2.4, MRPS27, HACD3, SUMO2, USP11, RP11-364B14.3, ZNF880, ASB12, MARCKSL1, EPHA7, RBBP4, SRP9, ABCC8, CAMKV, TMEM178B, EMX1,
RHBDL3, HMGN3, IFT27, NASP, MRPL10, NXPH1, LDHB, LIN28B, HLTF, KCNJ4, RP11-554D14.2, TSPAN6, SCML2, TUBA1A, CDC25A, SNRPN, NUP210, ILF2, METTL3, ZIC2, FAT3, DHFR, TMEM151B, BEX4, ISYNA1,
FGFBP3, CASKIN1, TMEM121B, GPR160, RIMS4, KCNH8, TUNAR, JAKMIP2, RCOR2, PAICSP5, ADPRM, CDC7, SMO, EFNA2, ZNF695, CDY4P, CCDC117, PURG, PBX1, TULP3, MYCN, MSH2, SKP2, KRT8P39, SPSB4,
RANBP17, TRIM24, TLCD5, TCEAL8, PSIP1, ACVR2B, RAB3C, IGDCC3, SOX2, HDAC2, NRN1L, OGDHL, IGSF1, PLEKHG4B, RNF34, TMEM200C, CSPG5, AC017079.3, PDZD4, RP11-300I6.5, L3MBTL2, RPA2, KLHL14, IGFBPL1, SMARCA5,
ATXN10, DHX35, GSTM3, CRHR1, JAM3, CACNG5, SULT4A1, AC013467.1, MAD2L2, ADD2, ATP5PO, GBX1, HIC2, KIF5C, PFAS, PDHB, KCNG3, ADCYAP1R1, ZSWIM5, CRIP3, GNG4, CCDC177, RP11-517P14.7, SOX3, NAP1L1,
ATP5MC2, SLC8A3, TMEM132B, BUD13, BCL9, CHEK2, NEUROG2, SLITRK3, MSX2P1, AC018735.1, TMEM98, ZMYM3, RPL15, TVP23BP2, PODXL2, CECR2, RFC5, RPS6P25, NTPCR, PNMA8A, CNN3, CFDP1, BEND3, RSL24D1P5, RP1-181J22.1,
CBS, MATR3, FANCL, ANKRD34B, MSANTD3-TMEFF1, BACC1, ORC1, ZNF836, NUP54, NINL, KLHL4, SOX11, DPYSL5, NR6A1, RND2, PHC1P1, PGD, SMIM20, INTS8, SH3GL3, JADE1, IGF2BP3, CALCB, ARPIN-AP3S2, SALL4,
ADAM21, CTD-2561J22.2, SRI, ASCC1, NKAIN1, EHMT2, RPL12P24, RP11-349N19.2, ERG28, ZKSCAN2, P2RX2, NCKAP5, AC007253.1, TRIM71, CERS1, NONO, ALG8, LHFPL1, C16orf96, RASL11B, SSB, TEAD2, CALB1, RET, MAGEL2,
RPS26P30, RPS3AP14, RP11-548N1.1, LRIG1, XRCC5, RAC3, RP6-24A23.6, MTARC1, AMOT, HDHD2, POU4F1, CACNG7, RPL15P20, ABI2, PRDX3, HSBP1, HNRNPUP1, EN2, E2F5, CDX2, STARD7, ARID3B, NES, RP11-132G19.3, IRS4,
RP11-77O7.1, YWHAE, CDC42P1, SMARCC1, POGZ, CDC123, RGMA, DRG1, TMOD1, RACK1, HCN3, MTCH2, S100PBP, SYT1, NDUFAF1, C1orf94, APEX1, RNF138, RP11-611L7.2, CH507-9B2.3, NDUFC2-KCTD14, CRISPLD1, ATXN7L1, PRTFDC1, POLR2D
